Set: Copper
Species: Homo sapiens
Database: Harmonizome dataset HMDB Metabolites of Enzymes
Link: http://www.hmdb.ca/metabolites/HMDB00657
Set type: metabolite
Association: protein-metabolite associations by manual literature curation
Measurement: association by literature curation

Genes (47):
AFP, AOC2, AOC3, APLP1, APP, ATOX1, ATP7A, ATP7B, CCS, CMC1, COMMD1, COX11, COX17, CP, CUTC, DBH, ENOX1, ENOX2, F5, FTH1, FTMT, GPHN, HEPH, HEPHL1, LOX,
LOXL1, LOXL2, LOXL3, LOXL4, MBTPS1, MOXD1, MOXD2P, MT3, MT4, PAM, PCSK7, SCO1, SCO2, SLC31A1, SLC31A2, SOD1, SOD2, SOD3, SPARC, STEAP3, TYR, TYRP1
